Pseudomonas phage EL: curated Gene Ontology annotations
Source: UniProt-GOA
Evidence codes: IPI physical interaction

identical protein binding (molecular function, GO:0042802)
- Q2Z0T5 (Putative GroEL-like chaperonine protein): enables, IPI with UniProtKB:Q2Z0T5 PMID:26996960
